Organism: Homo sapiens
Source: miEAA, NPInter mature

microRNAs (148):
hsa-miR-27b-3p hsa-miR-3159 hsa-miR-520d-3p hsa-miR-302a-3p hsa-miR-105-3p hsa-miR-646 hsa-miR-4266 hsa-miR-223-3p hsa-miR-4289 hsa-miR-326 hsa-miR-936 hsa-miR-548c-3p hsa-miR-31-3p hsa-miR-449b-3p hsa-miR-802 hsa-miR-491-3p hsa-miR-128-3p hsa-miR-142-3p hsa-miR-503-3p hsa-miR-3183 hsa-miR-520a-3p hsa-miR-2276-3p hsa-miR-512-3p hsa-miR-302d-3p hsa-miR-620
hsa-miR-331-3p hsa-miR-1179 hsa-miR-373-3p hsa-miR-3065-3p hsa-miR-1226-3p hsa-miR-1228-3p hsa-miR-3148 hsa-miR-616-3p hsa-miR-433-3p hsa-miR-374a-3p hsa-miR-143-3p hsa-miR-3120-3p hsa-miR-29b-2-5p hsa-miR-216a-3p hsa-miR-518f-3p hsa-miR-9-3p hsa-miR-2054 hsa-miR-382-3p hsa-miR-140-3p hsa-miR-579-3p hsa-miR-18a-3p hsa-miR-520c-3p hsa-miR-1236-3p hsa-miR-34b-3p hsa-miR-520e-3p
hsa-miR-302e hsa-miR-4291 hsa-miR-29a-3p hsa-miR-516a-3p hsa-miR-372-3p hsa-miR-101-3p hsa-miR-518d-3p hsa-miR-182-3p hsa-miR-526a-5p hsa-miR-329-3p hsa-miR-1297 hsa-miR-1299 hsa-miR-3130-3p hsa-miR-380-3p hsa-miR-374b-3p hsa-miR-4310 hsa-miR-16-2-3p hsa-miR-548n hsa-miR-1323 hsa-miR-542-3p hsa-miR-4288 hsa-miR-3185 hsa-miR-606 hsa-miR-922 hsa-miR-214-3p
hsa-miR-1909-3p hsa-miR-346 hsa-miR-1284 hsa-miR-1301-3p hsa-miR-3171 hsa-miR-578 hsa-miR-548g-3p hsa-miR-4465 hsa-miR-548p hsa-miR-4290 hsa-miR-195-3p hsa-miR-186-3p hsa-miR-302b-3p hsa-miR-1265 hsa-miR-34a-3p hsa-miR-4316 hsa-miR-320e hsa-miR-26a-2-3p hsa-miR-323a-3p hsa-miR-338-3p hsa-miR-2110 hsa-miR-26b-3p hsa-miR-561-3p hsa-miR-516b-3p hsa-miR-330-3p
hsa-miR-4280 hsa-miR-3149 hsa-miR-151a-3p hsa-miR-194-5p hsa-miR-130b-3p hsa-miR-548k hsa-miR-16-1-3p hsa-miR-302c-3p hsa-miR-298 hsa-miR-548l hsa-miR-545-3p hsa-miR-497-3p hsa-miR-944 hsa-miR-4302 hsa-miR-656-3p hsa-miR-144-3p hsa-miR-632 hsa-miR-196a-3p hsa-miR-1243 hsa-miR-888-3p hsa-miR-22-3p hsa-miR-493-3p hsa-miR-3174 hsa-miR-1278 hsa-miR-548o-3p
hsa-miR-502-3p hsa-miR-136-3p hsa-miR-362-3p hsa-miR-20a-3p hsa-miR-548u hsa-miR-455-3p hsa-miR-520b-3p hsa-miR-3137 hsa-miR-570-3p hsa-miR-4314 hsa-miR-551b-3p hsa-miR-4255 hsa-miR-103a-2-5p hsa-miR-2116-3p hsa-miR-629-3p hsa-miR-1324 hsa-miR-524-3p hsa-miR-27a-3p hsa-miR-3190-5p hsa-miR-1229-3p hsa-miR-20b-3p hsa-miR-4276 hsa-miR-587

microRNA set: LUZP6
